Organism: Mus musculus
Source: miEAA, miRPathDB GO Biological process mature

microRNAs (3):
mmu-miR-1932, mmu-miR-450a-5p, mmu-miR-196b-5p

microRNA set: organelle assembly
